Organism: Homo sapiens
Source: Harmonizome dataset Pathway Commons Protein-Protein Interactions
Set type: interacting protein
Association: protein-protein associations from low-throughput or high-throughput protein-protein interaction data
Measurement: association by data aggregation

Genes (11):
BAG3, CHRNB1, DAG1, GRB2, HSP90AA1, HSP90AB1, KHDRBS1, MUSK, SMAD1, SMURF1, UBE2Z

Set: RAPSN
receptor-associated protein of the synapse. This gene encodes a member of a family of proteins that are receptor associated proteins of the synapse. The encoded protein contains a conserved cAMP-dependent protein kinase phosphorylation site, and plays a critical role in clustering and anchoring nicotinic acetylcholine receptors at synaptic sites by linking the receptors to the underlying postsynaptic cytoskeleton, possibly by direct association with actin or spectrin. Mutations in this gene may play a role in postsynaptic congenital myasthenic syndromes. Alternatively spliced transcript variants encoding multiple isoforms have been observed for this gene. [provided by RefSeq, Apr 2011] (NCBI Entrez Gene Database, 5913)
Link: http://www.ncbi.nlm.nih.gov/gene/5913
